Organism: Homo sapiens
Source: miEAA, miRPathDB GO Biological process mature

microRNAs (82):
- hsa-miR-1-3p
- hsa-miR-101-3p
- hsa-miR-1179
- hsa-miR-1181
- hsa-miR-124-3p
- hsa-miR-125a-5p
- hsa-miR-125b-5p
- hsa-miR-126-3p
- hsa-miR-128-1-5p
- hsa-miR-128-2-5p
- hsa-miR-130a-3p
- hsa-miR-132-3p
- hsa-miR-133b
- hsa-miR-1343-5p
- hsa-miR-135a-5p
- hsa-miR-135b-5p
- hsa-miR-138-5p
- hsa-miR-140-5p
- hsa-miR-145-5p
- hsa-miR-146a-5p
- hsa-miR-148a-3p
- hsa-miR-181a-5p
- hsa-miR-185-5p
- hsa-miR-1908-5p
- hsa-miR-190a-3p
- hsa-miR-199a-5p
- hsa-miR-19a-3p
- hsa-miR-200a-3p
- hsa-miR-200b-3p
- hsa-miR-200c-3p
- hsa-miR-203a-3p
- hsa-miR-205-5p
- hsa-miR-206
- hsa-miR-21-5p
- hsa-miR-214-3p
- hsa-miR-218-5p
- hsa-miR-22-3p
- hsa-miR-221-3p
- hsa-miR-223-3p
- hsa-miR-224-5p
- hsa-miR-29a-3p
- hsa-miR-29b-3p
- hsa-miR-30a-3p
- hsa-miR-30c-5p
- hsa-miR-3150a-3p
- hsa-miR-3162-3p
- hsa-miR-3175
- hsa-miR-3196
- hsa-miR-320c
- hsa-miR-33b-5p
- hsa-miR-34a-5p
- hsa-miR-376c-3p
- hsa-miR-378a-3p
- hsa-miR-423-5p
- hsa-miR-429
- hsa-miR-4467
- hsa-miR-448
- hsa-miR-451a
- hsa-miR-452-5p
- hsa-miR-4700-5p
- hsa-miR-495-3p
- hsa-miR-518c-3p
- hsa-miR-519a-3p
- hsa-miR-519c-3p
- hsa-miR-574-3p
- hsa-miR-6132
- hsa-miR-663a
- hsa-miR-6763-5p
- hsa-miR-6777-5p
- hsa-miR-6787-5p
- hsa-miR-6820-5p
- hsa-miR-6825-5p
- hsa-miR-6836-5p
- hsa-miR-6885-5p
- hsa-miR-6889-5p
- hsa-miR-744-5p
- hsa-miR-765
- hsa-miR-8089
- hsa-miR-9-3p
- hsa-miR-9-5p
- hsa-miR-939-5p
- hsa-miR-96-5p

microRNA set: nervous system development
